Organism: Homo sapiens
Source: miEAA, miRWalk GO mature

microRNAs (26):
- hsa-miR-331-3p
- hsa-miR-92b-3p
- hsa-miR-92a-3p
- hsa-miR-29b-3p
- hsa-miR-10a-5p
- hsa-miR-1229-3p
- hsa-miR-484
- hsa-miR-26b-5p
- hsa-miR-183-5p
- hsa-miR-93-5p
- hsa-miR-191-5p
- hsa-miR-193b-3p
- hsa-miR-335-5p
- hsa-miR-30a-5p
- hsa-miR-15b-5p
- hsa-miR-615-3p
- hsa-miR-124-3p
- hsa-miR-29a-3p
- hsa-let-7f-1-3p
- hsa-miR-133b
- hsa-miR-18a-3p
- hsa-miR-29b-2-5p
- hsa-miR-141-3p
- hsa-miR-192-5p
- hsa-miR-215-5p
- hsa-miR-30a-3p

microRNA set: GO0000380 alternative mrna splicing via spliceosome
